Organism: Danio rerio
Source: Gene Ontology annotations
Aspect: molecular function
Evidence codes: ISS sequence or structural similarity

Genes annotated directly (1):
- prdm9 (PR domain containing 9): enables, ISS

GO term: recombination hotspot binding
Binding to a genomic region which promotes recombination.
Identifier: GO:0010844
Synonyms: DNA binding, recombination hotspot
Parent terms: is a DNA binding
